Organism: Homo sapiens
Source: Harmonizome dataset Reactome Pathways 2014
Set type: pathway

Genes (497):
A2M ABCC4 ABL1 ACTN1 ACTN2 ACTN4 ADRA2A ADRA2B ADRA2C AK3 AKAP1 AKAP10 AKT1 AKT2 AKT3 ALB ALDOA ANGPT1 ANGPT2 ANGPT4 ANXA2 APBB1IP APOA1 APOB APP
ARRB1 ARRB2 ATP1B1 ATP1B2 ATP1B3 ATP2A1 ATP2A2 ATP2A3 ATP2B1 ATP2B2 ATP2B3 ATP2B4 BCAR1 BRPF3 BSG C1QBP CABLES1 CABLES2 CALM1 CALU CAP1 CAPZA1 CAPZA2 CAPZB CARMIL1
CAV1 CBX5 CD177 CD2 CD244 CD36 CD44 CD47 CD48 CD58 CD63 CD84 CD9 CDC42 CDK2 CDK5 CEACAM1 CEACAM6 CEACAM8 CENPE CFD CFL1 CLU CREBBP CRK
CSF2 CSF2RA CSF2RB CSK CXADR DAGLA DAGLB DGKA DGKB DGKD DGKE DGKG DGKH DGKI DGKK DGKQ DGKZ DOCK1 DOCK10 DOCK11 DOCK2 DOCK3 DOCK4 DOCK5 DOCK6
DOCK7 DOCK8 DOCK9 DOK2 EGF EHD1 EHD2 EHD3 EP300 ESAM F10 F11 F11R F12 F13A1 F13B F2 F2R F2RL2 F2RL3 F3 F5 F7 F8 F9
FCER1G FGA FGB FGG FGR FLNA FN1 FYN GAB2 GAS6 GATA1 GATA2 GATA3 GATA4 GATA5 GATA6 GLG1 GNA11 GNA12 GNA13 GNA14 GNA15 GNAI1 GNAI2 GNAI3
GNAQ GNAS GNAT3 GNB1 GNB2 GNB3 GNB4 GNB5 GNG10 GNG11 GNG12 GNG13 GNG2 GNG3 GNG4 GNG5 GNG7 GNG8 GNGT1 GNGT2 GP1BA GP1BB GP5 GP6 GP9
GRB14 GRB2 GRB7 GUCY1A1 GUCY1A2 GUCY1B1 GUCY1B2 H3-3A H3C1 H3C15 HABP4 HBB HBD HBE1 HBG1 HBG2 HDAC1 HDAC2 HGF HMG20B HRAS HRG HSPA5 IFNA1 IFNA10
IFNA14 IFNA16 IFNA17 IFNA2 IFNA21 IFNA4 IFNA5 IFNA6 IFNA7 IFNA8 IFNB1 IGF1 IGF2 IL2 IL2RA IL2RB IL2RG IL3 IL3RA IL5 IL5RA INPP5D IRAG1 IRF1 IRF2
IRF3 IRF7 ITGA1 ITGA10 ITGA2 ITGA2B ITGA3 ITGA4 ITGA5 ITGA6 ITGAL ITGAM ITGAV ITGAX ITGB1 ITGB2 ITGB3 ITPK1 ITPR1 ITPR2 ITPR3 JAK1 JAK2 JAK3 JAM2
JAM3 JAML JMJD1C KCNMA1 KCNMB1 KCNMB2 KCNMB3 KCNMB4 KDM1A KIF11 KIF15 KIF18A KIF20A KIF22 KIF23 KIF26A KIF2A KIF2B KIF2C KIF3A KIF3B KIF3C KIF4A KIF4B KIF5A
KIF5B KIF5C KIF9 KIFAP3 KIFC1 KLC1 KLC2 KLC3 KLC4 KLKB1 KNG1 KRAS L1CAM LAMP2 LAT LCK LCP2 LEFTY2 LRP8 LYN MAFF MAFG MAFK MAG MAPK1
MAPK14 MAPK3 MERTK MFN1 MFN2 MGLL MMP1 MMRN1 MPL MYB NFE2 NOS1 NOS2 NOS3 NRAS OLR1 ORAI1 P2RX1 P2RY1 P2RY12 PDE10A PDE11A PDE1A PDE1B PDE2A
PDE3A PDE3B PDE5A PDE9A PDGFA PDGFB PDPK1 PECAM1 PF4 PF4V1 PFN1 PHF21A PIK3CA PIK3CB PIK3CD PIK3CG PIK3R1 PIK3R2 PIK3R3 PIK3R5 PIK3R6 PLA2G4A PLAT PLAU PLAUR
PLCG1 PLCG2 PLEK PLG POTEKP PPBP PPIA PPIL2 PPP2CA PPP2CB PPP2R1A PPP2R1B PPP2R5A PPP2R5B PPP2R5C PPP2R5D PPP2R5E PRCP PRKACA PRKACB PRKACG PRKAR1A PRKAR1B PRKAR2A PRKAR2B
PRKCA PRKCB PRKCD PRKCE PRKCG PRKCH PRKCQ PRKCZ PRKG1 PRKG2 PROC PROCR PROS1 PRTN3 PSAP PTGIR PTK2 PTPN1 PTPN11 PTPN6 RAB5A RAC1 RAC2 RACGAP1 RAD51B
RAD51C RAF1 RAP1A RAP1B RAPGEF3 RAPGEF4 RASGRP1 RASGRP2 RBSN RCOR1 RHOA RHOB RHOG S100A10 SCG3 SELE SELL SELP SELPLG SERPINA1 SERPINA5 SERPINB2 SERPINB6 SERPINB8 SERPINC1
SERPIND1 SERPINE1 SERPINE2 SERPINF2 SERPING1 SH2B1 SH2B2 SH2B3 SHC1 SIN3A SIRPA SIRPG SLC16A1 SLC16A3 SLC16A8 SLC3A2 SLC7A10 SLC7A11 SLC7A5 SLC7A6 SLC7A7 SLC7A8 SLC7A9 SLC8A1 SLC8A2
SLC8A3 SOD1 SOS1 SPARC SPN SRC SRGN STIM1 STX4 STXBP3 SYK TBXA2R TEK TF TFPI TGFB1 TGFB2 TGFB3 THBD THBS1 THPO TIMP1 TLN1 TMSB4X TP53
TREM1 TRPC3 TRPC6 TRPC7 TTN TUBA4A VAV1 VAV2 VAV3 VCL VEGFA VEGFB VEGFC VEGFD VPS45 VWF WDR1 WEE1 YES1 YWHAZ ZFPM1 ZFPM2

Gene set: Hemostasis
The stopping of bleeding (loss of body fluid) or the arrest of the circulation to an organ or part. (Gene Ontology, GO_0007599)
Link: http://www.reactome.org/PathwayBrowser/#/R-HSA-109582
